Organism: Homo sapiens
Source: Enrichr library PFOCR Pathways 2023
Set type: genes read from a pathway figure of a published paper
Resource: https://pfocr.wikipathways.org/

Genes (9):
BTK SYK VWF PI3 FYN RAC1 LAT PLCG2 LYN

Gene set: PMC7403995 F7
Study: PMC7403995
